KLF14 (KLF transcription factor 14)
Homo sapiens, DoRothEA, low-confidence levels D and E

Confidence scale: A (highest, curated) to E (lowest, predicted from motifs or co-expression)

Confidence E, negative mode of regulation (1):
TGFBR2

Confidence E, positive mode of regulation (364):
ABHD4 ABLIM2 ACBD4 ACBD7 ACOT9 ACTR1B ADA2 ADAMTS10 ADSS2 AFG3L2 AGBL5 AKT1 ALAD ANAPC13 ANAPC16 ANKRD12 APOO ARPC1B ASAH1 ASCC1 ASCC2 ASF1A ASPH ATG2A ATG4D
ATOSB ATP6V0D1 AVPI1 AVPR2 AZIN1 AZIN2 BACE2 BAIAP2L1 BBS9 BUB1B C17orf58 C1QL1 C8orf58 C9orf78 CA5B CARHSP1 CARM1 CARS2 CASC3 CBLN1 CCDC107 CCDC167 CCDC92 CCT2 CD164L2
CD46 CD82 CDHR1 CEP63 CES1 CES2 CHAD CHD4 CHRFAM7A CHST12 CIAO2B CILP2 CIRBP CKS1B CLASRP CLCNKB CLDN3 CLIC4 CMC1 CNNM2 CNOT8 CNTNAP4 COL21A1 COPG2 CORO1C
CORO7 CPEB4 CR1L CRB3 CTAG1A CTAG2 CTDSP2 CUL3 CXCL16 CXorf58 CYP51A1 DACT3 DALRD3 DCAF11 DCBLD2 DDAH2 DDIT4 DDX54 DENR DHX35 DMRT1 DMRTC1 DMRTC1B DNAJB1 DNAJC1
DNAJC9 DOCK5 DOT1L DPAGT1 DRC3 DTD1 DUSP18 DYNLT1 EBNA1BP2 EEPD1 EFCAB11 EFNB3 EIF3J ELAVL1 ELL ERGIC3 ERO1B EVI5L EYA3 FAM107B FAM167A FAM9C FBXL19 FBXO22 FCHO1
FGD1 FGFR3 FHAD1 FOXC2 FRMD8 FSCN1 FZR1 GDF6 GFY GMCL1 GOLGA2 GOLGA5 GOLGA6L7 GOLGA8A GOLGA8B GOLGA8G GOLGA8H GOLGA8J GOLGA8M GOLGA8N GOLGA8O GOLGA8R GOLM2 GPR68 GTF2F2
H2BC5 HACL2 HEMK1 HEXD HEXIM1 HEY2 HIVEP3 HOOK3 HPCA HSD17B10 HSD17B14 HSD17B8 HYCC1 IDH1 IDH3A IMPDH1 INPP4A IRF6 IRS4 ITFG1 JARID2 KCNIP2 KCNK13 KIDINS220 KIT
KLC3 KLF13 KLHL5 KLRG2 KNCN L1CAM L3MBTL1 LDOC1 LONRF1 LPIN1 LRIF1 LRRC32 LRSAM1 LSM3 LTBP4 LTK LYAR LYPLA1 LZTS3 MAD2L2 MADD MAFK MAGEB18 MAGEB6 MAGI3
MAPK6 MARK2 MB MBD2 MBTPS1 MCRS1 MDGA2 METRN MFSD12 MINDY1 MKLN1 MLEC MOSPD3 MROH2A MRPL33 MRPS6 MTMR12 MYADM MYLIP MYO9A NDUFAF3 NECTIN2 NFYA NIBAN3 NKX2-3
NLRP14 NME9 NOVA2 NTF4 NUCB1 NUDT8 NXN OARD1 OAZ1 ODAD1 PAPOLG PCGF5 PDE1C PDLIM7 PER1 PHF13 PHF20 PHKB PIP4P1 PISD PLCD3 PLD6 PLEKHG5 PLTP PNRC1
POR POU2F3 PPFIA1 PPP1R26 PPP2R2A PRDM1 PRUNE1 PSEN1 PTOV1 PTPN12 PTPRN2 RAB17 RAB39A RAB41 RABEP2 RAD51B RALB RAPGEF3 RAVER1 RBM34 REST REV1 RFLNA RHBDF2 RITA1
RNF138 RNF2 RNF38 RTBDN RTN2 RUNX3 SC5D SELENOO SELENOS SENP8 SEPTIN10 SETD5 SIGMAR1 SLC19A3 SLC25A10 SLC2A4 SLC39A11 SLC4A2 SLC5A3 SLC71A2 SLC8B1 SMARCA4 SNAI1 SNX8 SOD1
SOWAHC SPATA13 SPPL2B STXBP2 SUCO SWI5 SYNJ1 TAPBP TBC1D13 TBC1D2 TDP1 TECR TESK1 TESK2 TEX30 TIMM50 TIPARP TLR5 TMED1 TMED3 TMEM102 TMEM120A TMEM44 TMEM82 TMEM86A
TMUB2 TMX4 TNFSF9 TOM1L2 TP53BP1 TPRN TRAPPC14 TRIQK TRPV3 TUSC3 TWSG1 TYRO3 TYW1B UBL3 UNKL URB1 USP20 USP42 UTP25 VLDLR WASF3 WASL WDR90 WEE1 XPC
ZAP70 ZBTB49 ZFAND2B ZMYND15 ZNF214 ZNF239 ZNF275 ZNF335 ZNF470 ZNF57 ZNF664 ZNF687 ZNF787 ZNRF4
